GO term: mitochondrial ribonuclease P complex
Species: Mus musculus
Database: Gene Ontology annotations
Description: A ribonuclease P complex located in the mitochondrion of a eukaryotic cell, where it catalyzes the 5' endonucleolytic cleavage of precursor tRNAs to yield mature tRNAs. The subunit composition of mitochondrial ribonuclease P complexes varies between species. The complex contains a single RNA molecule and a single protein molecule in yeast (PMID:12045094), but comprises three proteins and lacks an RNA component in humans.
Identifier: GO:0030678
Synonyms: mitochondrial RNase P complex
Parent terms: is a ribonuclease P complex; is a mitochondrial protein-containing complex
Aspect: cellular component
Evidence codes: IBA biological aspect of ancestor; IEA electronic annotation; ISO sequence orthology; ISS sequence or structural similarity

Genes annotated directly (3):
- Hsd17b10 (hydroxysteroid (17-beta) dehydrogenase 10): part of, ISS; ISO
- Prorp (protein only RNase P catalytic subunit): part of, ISS; IBA; IEA; ISO
- Trmt10c (tRNA methyltransferase 10C, mitochondrial RNase P subunit): part of, IEA; ISO
